Organism: Homo sapiens
Source: Rat Genome Database disease ontology annotations
Evidence codes: IAGP association of genotype and phenotype

Genes annotated directly (1):
- UGP2 (UDP-glucose pyrophosphorylase 2): IAGP from ClinVar PMID:25741868

Disease: punctate epithelial keratoconjunctivitis
Identifier: DOID:12197
Synonyms: punctate keratitis; Thygeson's superficial punctate keratitis; Thygeson superficial punctate keratitis
Parent terms: is a superficial keratitis; is a keratoconjunctivitis
